primary autosomal recessive microcephaly 8
Danio rerio, Alliance of Genome Resources disease annotations

A primary autosomal recessive microcephaly that has material basis in homozygous or compound heterozygous mutation in the CEP135 gene on chromosome 4q.

Identifier: DOID:0070282
Synonyms: CEP135-RELATED CONDITION; MCPH8
Parent terms: is a autosomal recessive primary microcephaly
Evidence codes: IEA electronic annotation

Associated genes (1):
- cep135 (centrosomal protein 135): implicated via orthology, IEA based on CEP135 (Hsa)
